Curated Gene Ontology annotations of one organism
Evidence codes: ISS sequence or structural similarity

host cell cytoplasm (cellular component, GO:0030430)
- Q85197 (Genome polyprotein): located in, ISS

host cell cytoplasmic vesicle (cellular component, GO:0044161)
- Q85197: located in, ISS

host cell nucleus (cellular component, GO:0042025)
- Q85197: located in, ISS

Organism: Potato virus A
